Experiment (factor, PMID, method, cell type, species): RARG 19884340 CHIPCHIP MEF MOUSE
Species: Mus musculus (genes given as human orthologs)
Database: ChEA3, literature ChIP-seq library
Content: genes bound by the factor in one published ChIP-seq study

Putative targets (343):
FGFR2, PRSS22, SYT8, OSBPL3, DDX24, MAP2K5, DUSP1, DPP9, FCHO2, IDO2, STUB1, ZNRF2, TGFB3, PPM1L, PLCD3, SLC25A24, RCBTB2, AMPD2, PGPEP1, PLSCR2, TOP2B, CTSB, CAPN5, H2BC14, AOC2,
AHCTF1, PKM, C1QTNF1, RHOQ, HGFAC, TGIF2, TNFRSF12A, SLURP1, CAVIN4, FBLN2, FIGN, PARP3, INMT, ANKRD24, TMEM179, SLC25A51, COXFA4, ANXA1, CNIH4, ALS2CL, H1-10, TRAF3IP2, SMAD6, SULF1, AP2A2,
PCOLCE, LAMC1, SKIL, CSDC2, NBL1, PPL, PITX1, UCK1, H1-2, FSCN1, MMAA, PIGT, NR1D1, PALMD, OMP, EPS8L2, INF2, CTBP2, NDUFB10, LSP1, PDLIM4, LOXL1, IL1RN, GABARAPL1, CAPNS1,
TRMT61A, TMEM127, PEX2, NUPR1, CERS2, PRX, INPPL1, METRN, MSLN, HOXA10, DMPK, DMWD, ST3GAL3, GDPD5, BTN1A1, IDH3B, LTBP3, RNF139, EREG, TSPAN9, CDKN2D, GDF15, PLA2G6, NEK2, PRSS8,
RHOD, HOXD12, YAP1, PKN1, CCND1, CLPP, RHOF, JRK, RPL13A, PSMD12, KIF5B, TUBB6, CHKA, ANXA9, SQSTM1, RILP, POLR3H, MMP2, DHRS3, CLNK, TCP11L2, PDLIM7, PHYHD1, ARSA, HIF1AN,
TPM2, SLC25A28, RHOBTB3, DRC4, PDLIM2, PSCA, AGPAT1, PIDD1, RFX1, PLAGL2, BSG, HPDL, ME3, RARB, SUN2, TRIM16, KLHL24, RAB30, DPH5, UBE2C, FSTL1, TPST2, GJB4, MRPL37, PTPRS,
IL34, PTTG1IP, TNS2, S100A8, TM4SF1, CACNB1, STK11, S100A3, WNT1, DPYSL3, ZBP1, BLNK, SIRT6, GAS2, FN1, MAST2, PARK7, OXNAD1, DUSP4, CALU, WNT10B, CTTN, USPL1, FURIN, COL1A1,
EVX2, LOXL2, SHC1, MBD6, MIDN, RUFY1, GRIK5, OTUD5, DDX5, OSBPL2, GDE1, EMP1, OSR1, COA3, FUBP1, PRSS30P, HHATL, AVPI1, OLFML2A, ARHGEF19, DRC8, ESD, FAM107B, BAALC, MED9,
RPL19, RILPL2, MAPK13, NDUFB8, CNTD1, MRGPRF, DNAJC17, PLEKHB1, PMM2, NUDT6, RPL3L, ALDH3A1, NRN1, ARF4, COQ10B, RLIM, RNF5, BCL2L11, RPL10A, MLLT6, GJB5, TIMP3, ALKBH7, CTSD, TAGLN2,
NID2, AOX1, DST, RB1CC1, TCTN1, RHOC, DGAT1, BHLHE40, LCTL, HOXD13, DEDD, USP44, FGF18, HMGA1, MATN3, GPR146, CRABP2, SPSB2, DMP1, SERINC5, WNK4, CTNS, TCIRG1, F11R, RND3,
ITIH2, CP, RARG, ABCB8, SSTR4, FAIM2, CPA1, TIRAP, CYB5R5, GSR, IFRD1, TNFRSF9, SGK1, GPAT3, LTBP1, HOXA13, LNX2, SLC39A13, FAM20A, SLC25A4, THRSP, NVL, VEGFA, CFL2, NDFIP1,
MRPL34, PDGFD, PITPNM2, CLCF1, SH3BP1, LIPE, DOK4, ACADM, NID1, AQP5, GPRC5A, CPSF4, NRP1, RHOBTB2, RRAS, SNRNP35, GLIS2, CEP95, NCK2, ATP11A, S100A4, CHMP1A, CLEC9A, ADD3, CARD10,
CEBPB, SLC35D1, ITGBL1, ECHDC3, AEBP1, OGN, USP6NL, RIN2, ATXN2, FTH1, JUNB, SPART, DBNDD1, EFNA1, DDIT3, PICK1, HOOK2, RAMP2, SAT1, TNFSF13, SNTB2, CCN2, ROCK2, MBNL1, CCDC124,
PITPNC1, DNM1, PIGY, TNFRSF11B, PIK3R2, CALR, TYK2, DENND2B, EPHB2, UBXN8, SRC, DUSP14, IFI27L1, NDUFS8, LRP1, WWTR1, SHPK, DUSP6
